# HS888T BONE

Organism: Homo sapiens
Source: Enrichr library Cancer Cell Line Encyclopedia
Set type: genes highly expressed in a cancer cell line relative to other lines
Resource: https://portals.broadinstitute.org/ccle/home

Genes (95):
ACTG2, ANGPTL2, ANKRD35, AQP1, ARHGAP22, ARID5B, ATF3, ATP2B4, BRINP3, CASS4, CCDC102B, CD248, CHRM2, CLDN11, CLEC3B, CNTN3, CORO2B, COX7A1, CRHBP, CSDC2, CSMD2, CXCL12, DCN, EMILIN1, ENPP1,
FABP3, FAM162B, FBLN5, FGF5, FGF7, FIBCD1, FOSB, FOXF1, GALNT15, GDF5, GREM1, GREM2, GSTM5, HAS2, HSD11B1, HSPB3, HSPB6, IRAG1, ITGA7, LAMP5, LMOD1, LOC100132987, LOC100506582, LOC100652951, LOC255480,
LOC404266, LRRN4CL, LTBP1, LTBP2, MAP1A, MMP19, MRGPRF, MXRA8, NDP, NFASC, NR4A1, NR4A3, OLFML1, OSR1, PAMR1, PCDH18, PDE5A, PDGFRA, PGM5, PGM5-AS1, PLA2G5, PLAC9, PLN, PRDM6, PRELP,
PRKG1, PRRX1, PTGER2, RPS6KA2, RRAD, SCN4B, SFRP1, SLC4A4, SOCS3, SOCS5, SYNPO2, TBX2, TBX4, TBX5, TCF21, TMEM119, TMEM35A, TRPA1, UACA, ZFP36
